# agenesis of the corpus callosum with peripheral neuropathy

Organism: Mus musculus
Source: Rat Genome Database disease ontology annotations
Evidence codes: IAGP association of genotype and phenotype; ISO sequence orthology

A neurodegenerative disease characterized by autosomal recessive inheritance with early onset of severe sensory-motor polyneuropathy, variable degree of agenesis of the corpus callosum, amyotrophy, hypotonia, and cognitive impairment that has material basis in homozygous or compound heterozygous mutation in the SLC12A6 gene on chromosome 15q14.

Genes annotated directly (2):
- Cln6 (ceroid-lipofuscinosis, neuronal 6): ISO from ClinVar PMID:25741868
- Slc12a6 (solute carrier family 12, member 6): IAGP from MouseDO; ISO from CTD; ISO from OMIM; 2 more

Identifier: DOID:0090003
Synonyms: ACCPN; agenesis of corpus callosum with neuronopathy; agenesis of corpus callosum with peripheral neuropathy; Agenesis of Corpus Callosum with Polyneuropathy; Andermann syndrome; Charlevoix disease
Parent terms: is a autosomal recessive disease; is a neurodegenerative disease; is a neuropathy; is a Agenesis of Corpus Callosum
